Artemether Metabolism Pathway
Homo sapiens, PathWhiz, Enrichment Map gene sets

Identifier: PW000627

Genes (4):
CYP3A4, CYP3A5, UGT1A9, UGT2B7
